# GOBP_CHLORIDE_TRANSPORT

Organism: Mus musculus
Source: MSigDB 2026.2.Mm, GO biological process

chloride transport

Members (140):
- Car7
- Slc12a7 (solute carrier family 12, member 7)
- Slc5a8 (solute carrier family 5 (iodide transporter), member 8)
- Clic6 (chloride intracellular channel 6)
- Ano1 (anoctamin 1, calcium activated chloride channel)
- Ano2 (anoctamin 2)
- Pacc1 (proton activated chloride channel 1)
- Slc6a2 (solute carrier family 6 (neurotransmitter transporter, noradrenalin), member 2)
- Slc12a1 (solute carrier family 12, member 1)
- Clca2 (chloride channel accessory 2)
- Slc26a2 (solute carrier family 26 (sulfate transporter), member 2)
- Slc12a8 (solute carrier family 12 (potassium/chloride transporters), member 8)
- Ttyh1 (tweety family member 1)
- Pcyox1 (prenylcysteine oxidase 1)
- Clcnka (chloride channel, voltage-sensitive Ka)
- Slc6a1 (solute carrier family 6 (neurotransmitter transporter, GABA), member 1)
- Slc25a14 (solute carrier family 25 (mitochondrial carrier, brain), member 14)
- Apol7e (apolipoprotein L 7e)
- Slc26a4 (solute carrier family 26, member 4)
- Tmc4 (transmembrane channel-like gene family 4)
- Slc12a6 (solute carrier family 12, member 6)
- Slc17a6 (solute carrier family 17 (sodium-dependent inorganic phosphate cotransporter), member 6)
- Apol9a (apolipoprotein L 9a)
- Gabra1 (gamma-aminobutyric acid type A receptor subunit alpha 1)
- Gabre (gamma-aminobutyric acid (GABA) A receptor, subunit epsilon)
- Slc25a27 (solute carrier family 25, member 27)
- Clic1 (chloride intracellular channel 1)
- Slc12a3 (solute carrier family 12, member 3)
- Slc4a1 (solute carrier family 4 (anion exchanger), member 1)
- Casr (calcium-sensing receptor)
- Wnk4 (WNK lysine deficient protein kinase 4)
- Slc1a3 (solute carrier family 1 (glial high affinity glutamate transporter), member 3)
- P2rx5 (purinergic receptor P2X, ligand-gated ion channel, 5)
- Slc26a8 (solute carrier family 26, member 8)
- Clca4a (chloride channel accessory 4A)
- Gabrp (gamma-aminobutyric acid type A receptor subunit pi)
- Abcb1b (ATP-binding cassette, sub-family B member 1B)
- Slc17a7 (solute carrier family 17 (sodium-dependent inorganic phosphate cotransporter), member 7)
- Glra2 (glycine receptor, alpha 2 subunit)
- Slc26a1 (solute carrier family 26 (sulfate transporter), member 1)
- Ano10 (anoctamin 10)
- Clcc1 (chloride channel CLIC-like 1)
- Gabra4 (gamma-aminobutyric acid type A receptor subunit alpha 4)
- Clca1 (chloride channel accessory 1)
- Gabrr1 (gamma-aminobutyric acid type A receptor subunit rho 1)
- Clns1a (chloride channel, nucleotide-sensitive, 1A)
- Gabra3 (gamma-aminobutyric acid type A receptor subunit alpha 3)
- Slc17a8 (solute carrier family 17 (sodium-dependent inorganic phosphate cotransporter), member 8)
- Slc26a11 (solute carrier family 26, member 11)
- Aqp6 (aquaporin 6)
- Best1 (bestrophin 1)
- Gabrd (gamma-aminobutyric acid (GABA) A receptor, subunit delta)
- P2ry6 (pyrimidinergic receptor P2Y, G-protein coupled, 6)
- Best3 (bestrophin 3)
- P2ry4 (pyrimidinergic receptor P2Y, G-protein coupled, 4)
- Lrrc8a (leucine rich repeat containing 8A VRAC subunit A)
- Glra4 (glycine receptor, alpha 4 subunit)
- Glrb (glycine receptor, beta subunit)
- Ano5 (anoctamin 5)
- Chrm5 (cholinergic receptor, muscarinic 5)
- Gabra6 (gamma-aminobutyric acid type A receptor subunit alpha 6)
- Slc12a9 (solute carrier family 12 (potassium/chloride transporters), member 9)
- Ucp2 (uncoupling protein 2 (mitochondrial, proton carrier))
- Prkg2 (protein kinase, cGMP-dependent, type II)
- Clca3a2 (chloride channel accessory 3A2)
- Ttyh3 (tweety family member 3)
- Kcnk1 (potassium channel, subfamily K, member 1)
- Slc4a3 (solute carrier family 4 (anion exchanger), member 3)
- Apol7c (apolipoprotein L 7c)
- Abcb1a (ATP-binding cassette, sub-family B member 1A)
- Nmur2 (neuromedin U receptor 2)
- Gabrg2 (gamma-aminobutyric acid type A receptor, subunit gamma 2)
- Glra3 (glycine receptor, alpha 3 subunit)
- Tspo (translocator protein)
- Gabrg1 (gamma-aminobutyric acid type A receptor subunit gamma 1)
- Clic4 (chloride intracellular channel 4)
- Clcnkb (chloride channel, voltage-sensitive Kb)
- Apol10a (apolipoprotein L 10A)
- Ano8 (anoctamin 8)
- Clic5 (chloride intracellular channel 5)
- Clca3b (chloride channel accessory 3B)
- Apol10b (apolipoprotein L 10B)
- Ano9 (anoctamin 9)
- Cftr (CF transmembrane conductance regulator)
- Slc12a2 (solute carrier family 12, member 2)
- Atp8b1 (ATPase, class I, type 8B, member 1)
- Apol7b (apolipoprotein L 7b)
- Gabrb3 (GABRB3, gamma-aminobutyric acid type A receptor subunit beta 3)
- Gabra5 (gamma-aminobutyric acid type A receptor subunit alpha 5)
- Apol7a (apolipoprotein L 7a)
- Gabrr2 (gamma-aminobutyric acid type A receptor subunit rho 2)
- Car2
- Ostm1 (osteopetrosis associated transmembrane protein 1)
- Ttyh2 (tweety family member 2)
- Oca2 (oculocutaneous albinism II)
- Slc6a14 (solute carrier family 6 (neurotransmitter transporter), member 14)
- Clic3 (chloride intracellular channel 3)
- Gabrg3 (gamma-aminobutyric acid type A receptor, subunit gamma 3)
- Gabrb2 (gamma-aminobutyric acid type A receptor subunit beta 2)
- Bsnd (barttin CLCNK type accessory beta subunit)
- Ano4 (anoctamin 4)
- Slc1a4 (solute carrier family 1 (glutamate/neutral amino acid transporter), member 4)
- Gabra2 (gamma-aminobutyric acid type A receptor subunit alpha 2)
- Gabrb1 (gamma-aminobutyric acid type A receptor subunit beta 1)
- Apol11b (apolipoprotein L 11b)
- Slc12a5 (solute carrier family 12, member 5)
- Mfsd8 (major facilitator superfamily domain containing 8)
- Clca4b (chloride channel accessory 4B)
- Clca3a1 (chloride channel accessory 3A1)
- Slc1a1 (solute carrier family 1 (neuronal/epithelial high affinity glutamate transporter, system Xag), member 1)
- Nmur1 (neuromedin U receptor 1)
- Ano7 (anoctamin 7)
- Slc12a4 (solute carrier family 12, member 4)
- Clcn1 (chloride channel, voltage-sensitive 1)
- Gabrr3 (gamma-aminobutyric acid type A receptor subunit rho 3)
- Slc26a6 (solute carrier family 26, member 6)
- Slc4a8 (solute carrier family 4 (anion exchanger), member 8)
- Slc26a7 (solute carrier family 26, member 7)
- Kcnk2 (potassium channel, subfamily K, member 2)
- Apol9b (apolipoprotein L 9b)
- Slc26a10 (solute carrier family 26, member 10)
- Slc4a2 (solute carrier family 4 (anion exchanger), member 2)
- Gabrq (gamma-aminobutyric acid type A receptor subunit theta)
- Apol8 (apolipoprotein L 8)
- Clcn5 (chloride channel, voltage-sensitive 5)
- Slc4a9 (solute carrier family 4, sodium bicarbonate cotransporter, member 9)
- Slc1a7 (solute carrier family 1 (glutamate transporter), member 7)
- Glra1 (glycine receptor, alpha 1 subunit)
- Clcn6 (chloride channel, voltage-sensitive 6)
- Clcn2 (chloride channel, voltage-sensitive 2)
- Slc26a9 (solute carrier family 26, member 9)
- Clcn4 (chloride channel, voltage-sensitive 4)
- Clcn3 (chloride channel, voltage-sensitive 3)
- Chgb (chromogranin B)
- Slc26a3 (solute carrier family 26, member 3)
- Apol11a (apolipoprotein L 11a)
- Slc26a5 (solute carrier family 26, member 5)
- Clcn7 (chloride channel, voltage-sensitive 7)
- Ano6 (anoctamin 6)
- Best2 (bestrophin 2)

Exact source: GO:0006821
